# cat

Organism: Homo sapiens
Source: Harmonizome dataset GeneRIF Biological Term Annotations
Set type: biological term
Association: gene-biological term associations from literature-supported statements describing functions of genes
Measurement: association by literature curation

catalase. This gene encodes catalase, a key antioxidant enzyme in the bodies defense against oxidative stress. Catalase is a heme enzyme that is present in the peroxisome of nearly all aerobic cells. Catalase converts the reactive oxygen species hydrogen peroxide to water and oxygen and thereby mitigates the toxic effects of hydrogen peroxide. Oxidative stress is hypothesized to play a role in the development of many chronic or late-onset diseases such as diabetes, asthma, Alzheimer's disease, systemic lupus erythematosus, rheumatoid arthritis, and cancers. Polymorphisms in this gene have been associated with decreases in catalase activity but, to date, acatalasemia is the only disease known to be caused by this gene. [provided by RefSeq, Oct 2009] (NCBI Entrez Gene Database, 847)

Genes (40):
ACE, AR, ATP6V1E1, BAX, CAT, CD40LG, CECR2, COMT, CRP, CST3, CTSD, CTSK, CTSL, CTSS, CXCL8, CYBA, F8, FLG, GPX1, GSR, GSTM1, GSTT1, HMOX1, HP, IL10,
MPO, NEWENTRY, NOS3, NQO1, PARP1, PPARG, PPP1R10, PTPN11, SFTPA1, SLC25A18, SOD1, SOD2, SOD3, TP53, VWF
